GO term: cell periphery
Species: Candida tropicalis MYA-3404
Database: Gene Ontology annotations
Description: The broad region around and including the plasma membrane of a cell, encompassing the cell cortex (inside the cell), the plasma membrane, and any external encapsulating structures.
Identifier: GO:0071944
Parent terms: is a cellular anatomical structure
Child terms with annotated genes: plasma membrane (280); cell cortex (35)
Aspect: cellular component
Further genes annotated only to more specific terms: 313
Evidence codes: IEA electronic annotation

Genes annotated directly (2):
- BOI2 (Boi2p): located in, IEA
- CTRG_00513 (uncharacterized protein): located in, IEA
